Organism: Homo sapiens
Source: Enrichr library lncHUB lncRNA Co-Expression
Set type: genes whose expression correlates most with the named gene across public RNA-seq samples
Resource: https://amp.pharm.mssm.edu/lnchub/

Genes (100):
DLX3, EPHX1, APCDD1, OTOG, LY6G6F, NADK2, TTPA, ALDH1L1, HSD11B1, DCXR, HSDL2, PAGE4, A1CF, FOXD4L5, LBX2, CEMIP2, ABHD1, IQCH, COQ8A, AOX1, ATG9A, NPR2, SLCO1B3, CYP3A4, FBXO31,
ABCB11, GOLGA6D, FBXW10, NUDT6, FAM169A, NPB, SLC17A2, ZNF648, F5, TEX56P, GOLGA6A, AQP9, ASGR1, RHBG, PPP1R3G, ALAD, CFHR5, NKD1, ADH6, CYP2C9, UBIAD1, TMPRSS5, RGSL1, RHOBTB1, ECI2,
AKR1C8, SRGAP2C, LY6G6E, FOXD4L4, OBP2B, GOLGA6B, MBL2, AFMID, FMO5, MASP2, APCS, PIGT, SRGAP2B, PCYT2, AXIN2, GALR3, NT5C1B-RDH14, CYP2E1, ADH1B, AADAC, CPB2, COL11A2, CILK1, PCDH19, ALDH5A1,
SNTB1, FAM8A1, ASPSCR1, NT5C1B, APOC4, PROX1, ABCC2, GLUL, TNFRSF19, HJV, TERB2, SEC16B, SERPINC1, MLXIPL, AGMO, GJB1, SS18L1, SLC30A10, SLC16A11, HLF, NOTUM, PAH, ADH4, MBNL3, SLCO1B3-SLCO1B7

Set: LINC02799
